# GGUGGGC

Organism: Homo sapiens
Source: miEAA, miRBase Seed family mature

microRNAs (2):
- hsa-miR-541-3p
- hsa-miR-654-5p
